NFE2L2 (NFE2 like bZIP transcription factor 2)
Homo sapiens, ChEA3 tissue library, endocrine glands

Content: genes co-expressed with the factor in samples of this tissue

Co-expressed genes (300):
MXI1, FAM47E, MICU2, ZUP1, BAG6, RP11-34P13.16, LLNLF-176F2.1, RP11-478C6.1, CTD-2575K13.6, RP11-344N17.12, RP11-126O22.1, CTD-2561J22.1, AC002075.4, ZNF971P, SLC6A11, ATP6V0CP3, FBXO4, RP11-430H12.2, RP11-366M4.15, HNRNPA1P42, COG4, BAHD1, SLC25A18, ARHGEF9, YBX1P6,
RP11-887P2.3, RADX, DNAJA4, RP11-297L17.6, TCEA1P2, TCEA1, STX2, DISP3, CELP, LIPC, RD3, SLC25A26, SLC6A16, RUVBL1, RP11-599B13.6, MCRIP1, RP11-291L22.9, SLX1B, ERMN, PFN1P1, KATNAL2, PITHD1, FAH, CCDC197, TMEM11,
TMC1, TBC1D17, CIAO3, CETN2, BTG3, SCAPER, C18orf32, SPATA21, MRPL12, FBXO7, ANKRA2, CLEC1A, KLF3, THAP2, TMBIM1, GOLGA8R, OCIAD2, RP11-175B9.2, RBMY2FP, FAM120AOS, VAMP2, HNRNPA1P8, CASTOR3P, TAF7, KRT1,
RP11-544M22.13, ELAPOR1, RTKN2, EML1, C1orf105, ZNF667, PCMTD1, KCTD2, ARPC1A, KLHL36, KIF19, GABARAPL1, CPS1, TMEM168, BCAS4, MTND1P10, AHI1, ZRSR2, TLE2, ANXA3, PRDX2P1, STRADB, ZNF204P, RP11-100N21.1, CLLU1,
PIGC, EEF1A1P14, YBX1P10, DNAI7, KLHL42, KLHL35, FTH1P5, NBR1, GSTO2, PCDHB16, PRRT3, RPSAP54, AC016712.1, IGHVII-23-1, CHP2, SNX17, SLC25A51, PLEKHJ1, SLC25A46, IARS2P1, GRM1, PGAP3, IFT122, ARID1A, ICOSLG,
RP11-52B19.10, TRMT6, KLHDC1, C16orf95, PRPF19, ZNF614, IMPA2, SPAG7, FBXO43, TRIQK, ZMYND11, POLR2G, CC2D1A, MAPK1, SLC13A1, PYGO2, SCAND1, ZFP30, RP11-96C23.11, WDR35, YEATS4, SFMBT1, SIRT2, ANXA9, HSPA12A,
NEDD8, SYK, CLCC1, POMC, RPL21P134, DENND1A, TKFC, SLCO3A1, BOLA2B, HEMGN, CAB39, AAMDC, AF186192.5, C1orf50, TNFRSF14, AC019109.1, RPL7P44, IQCC, TSC22D4, PLEKHM3, KIAA0232, SLX1A, FOXK2, ODAD4, RPS28P7,
ERLIN2, TCEAL2, NAP1L2, DDX55, MEFV, HNRNPA3, SIRAL1, SLC25A39, SACM1L, ISCA1P1, RBM8A, ZNF664, CNEP1R1, PTAFR, RNF38, AFAP1L2, ZNF737, DHRS4L2, IZUMO2, BKGD, GMPR, EXOC7, RP11-570G20.1, DIS3L2, CDH1,
TLK1, CITED2, CDS1, MAP7, MRPL22, WDR83OS, RAB36, ZNF266, CIAO2B, BRD3, DNAL4, GARNL3, CRY2, ISCA1, COA4, EZH1, PSME4, CDC50B, ZSCAN12, PANO1, RBL2, RNF13, CLASP2, NRBF2, PAM16,
CUX1, RPS14P8, WDR17, SLC9A1, CTD-2331H12.5, C1orf210, PRKN, BOLA2, IFT57, CNDP2, ZC3H7B, PTPN21, ANP32A, CTB-50E14.5, GLCCI1, GRK3, RFXAP, RPL22, SHTN1, SNCA, ATP9A, TJP2, ZBTB4, TEX261, RAB17,
RPL7P23, PRSS16, CSTB, HNRNPA1, FHDC1, ATP1A1, GMPR2, FNBP1, SLC25A23, GPR107, VCP, HOOK1, ARHGEF5, STK25, GLB1L, CCDC40, CELF5, DHRS7, C1orf167, GADD45GIP1, HAUS1, EYA2, CSRP1, ITM2B, SLC38A5,
ZDHHC24, DDX5, RORC, FTH1P21, SPIN1, TAF1A, CROT, COBL, TRAK1, HBBP1, SLTM, KCNIP3, SPINT2, AASS, TDRD9, CPLANE2, SDHAF4, ATP5PBP5, VAPB, C14orf39, SEPTIN7P2, ISY1-RAB43, BEX2, DCAF8, FBXW8
